NONHSAG001180
Homo sapiens, miEAA, NPInter precursor

microRNAs (5):
- hsa-mir-24-1
- hsa-mir-320a
- hsa-mir-421
- hsa-mir-6807
- hsa-mir-6838
